thiosulfate binding
Escherichia coli K-12, Gene Ontology annotations

Binding to a thiosulfate, a sulfur oxide that has formula O3S2.

Identifier: GO:0036173
Parent terms: is a anion binding; is a sulfur compound binding
Aspect: molecular function
Evidence codes: IDA direct assay; NAS non-traceable author statement

Genes annotated directly (1):
- cysP (thiosulfate/sulfate ABC transporter periplasmic binding protein CysP): enables, IDA PMID:2188959

Complexes and other annotated entities (2):
- Sulfate/thiosulfate ABC transporter complex, cypP variant: enables, NAS PMID:7608089
- Sulfate/thiosulfate ABC transporter complex, sbp variant: enables, NAS PMID:7608089
